# 1,4-alpha-oligoglucan phosphorylase activity

Organism: Arabidopsis thaliana
Source: Gene Ontology annotations
Aspect: molecular function
Evidence codes: IDA direct assay; IEA electronic annotation; IMP mutant phenotype

Catalysis of the reaction: 1,4-alpha-D-glucosyl(n) + phosphate = 1,4-alpha-D-glucosyl(n-1) + alpha-D-glucose 1-phosphate.

Genes annotated directly (2):
- PHS1: enables, IMP PMID:15173560; IEA
- PHS2 (alpha-glucan phosphorylase 2): enables, IDA PMID:16980562; IEA

Identifier: GO:0004645
Parent terms: is a hexosyltransferase activity
Child terms with annotated genes: glycogen phosphorylase activity (2)
